Midostaurin
Homo sapiens, Enrichr library MAGMA Drugs and Diseases

Set type: genes mapped to variants associated with a trait
Resource: https://github.com/nybell/drugsets/tree/main/DATA/GENESETS

Genes (26):
ETV6, FGFR1, FLT3, HSPA4, KDR, KIT, KRAS, NPM1, NTRK3, PDGFRA, PDGFRB, PIK3CA, PIK3CB, PRKCA, PRKCB, PRKCD, PRKCE, PRKCG, PRKCH, PRKCI, PRKCQ, PRKCZ, PRKD1, PRKD3, STK32B,
YES1
